Gene signatures from one study
Organism: Homo sapiens
Source: MSigDB 2026.2.Hs, chemical and genetic perturbations
Publication: Tan L et al., PMID 40959081

The NRG signature effectively classifies patients into high-risk and low-risk categories based on a calculated risk score. The low-risk group is significantly associated with an immune hot phenotype, characterized by high infiltration of cytotoxic T cells, NK cells, and the upregulation of 14 HLA-related antigens, as well as higher immune checkpoint activity. The high-risk group reflects an immune cold microenvironment with lower overall immune and TIDE scores. The signature's prognostic accuracy was validated across three independent cohorts (TCGA-COAD, GSE38832, and GSE161158), where a nomogram integrating the NRG score with AJCC staging achieved an AUC of 0.811 for 5-year overall survival.

TAN_CRC_NECROPTOSIS_RELATED_GENES
The NRG (Necroptosis-Related Gene) signature is an 18-gene transcriptional model designed for the prognostic stratification and immunological profiling of colorectal cancer (CRC). Source: NRG Signature as provided in study abstract.
18 genes: APOL6, ARL4C, BATF2, CTSB, CXCL10, CXCL13, CXCL9, EPHB2, GZMB, HES6, IRF1, IRF8, NLRC5, PAEP, PTGDR, STYXL2, TAP2, WFS1
